Organism: Homo sapiens
Source: Enrichr library Orphanet Augmented 2021
Set type: genes associated with a disease
Resource: http://www.orphadata.org/

Genes (102):
- ACO1 (aconitase 1)
- ACY1 (aminoacylase 1)
- ALG3 (ALG3 alpha-1,3- mannosyltransferase)
- ANAPC11 (anaphase promoting complex subunit 11)
- ANG (angiogenin)
- AOX1 (aldehyde oxidase 1)
- ARF4 (ARF GTPase 4)
- ATOX1 (antioxidant 1 copper chaperone)
- ATRAID (all-trans retinoic acid induced differentiation factor)
- BCKDK (branched chain keto acid dehydrogenase kinase)
- C11orf24 (chromosome 11 open reading frame 24)
- C1orf53 (chromosome 1 open reading frame 53)
- CALU (calumenin)
- CD151 (CD151 molecule (Raph blood group))
- CD63 (CD63 molecule)
- CERS2 (ceramide synthase 2)
- CHID1 (chitinase domain containing 1)
- CHST14 (carbohydrate sulfotransferase 14)
- CNPY2 (canopy FGF signaling regulator 2)
- CYB5R3 (cytochrome b5 reductase 3)
- DDOST (dolichyl-diphosphooligosaccharide--protein glycosyltransferase non-catalytic subunit)
- DDT (D-dopachrome tautomerase)
- DECR2 (2,4-dienoyl-CoA reductase 2)
- ECHS1 (enoyl-CoA hydratase, short chain 1)
- ENPP1 (ectonucleotide pyrophosphatase/phosphodiesterase 1)
- ERGIC3 (ERGIC and golgi 3)
- EVA1A (eva-1 homolog A, regulator of programmed cell death)
- EXT2 (exostosin glycosyltransferase 2)
- FAH (fumarylacetoacetate hydrolase)
- FAM114A1 (family with sequence similarity 114 member A1)
- FSTL3 (follistatin like 3)
- FUCA2 (alpha-L-fucosidase 2)
- GALK1 (galactokinase 1)
- GALNT2 (polypeptide N-acetylgalactosaminyltransferase 2)
- GGCX (gamma-glutamyl carboxylase)
- GLB1 (galactosidase beta 1)
- GLMP (glycosylated lysosomal membrane protein)
- GMPPA (GDP-mannose pyrophosphorylase A)
- GPX8 (glutathione peroxidase 8 (putative))
- GRHPR (glyoxylate and hydroxypyruvate reductase)
- HM13 (histocompatibility minor 13)
- HSD3B7 (hydroxy-delta-5-steroid dehydrogenase, 3 beta- and steroid delta-isomerase 7)
- KDELR1 (KDEL endoplasmic reticulum protein retention receptor 1)
- KDELR2 (KDEL endoplasmic reticulum protein retention receptor 2)
- KDELR3 (KDEL endoplasmic reticulum protein retention receptor 3)
- LAPTM4A (lysosomal protein transmembrane 4 alpha)
- LMAN2 (lectin, mannose binding 2)
- MESD (mesoderm development LRP chaperone)
- MYDGF (myeloid derived growth factor)
- MYO1C (myosin IC)
- NAGLU (N-acetyl-alpha-glucosaminidase)
- P3H1 (prolyl 3-hydroxylase 1)
- P3H4 (prolyl 3-hydroxylase family member 4 (inactive))
- P4HB (prolyl 4-hydroxylase subunit beta)
- PDIA5 (protein disulfide isomerase family A member 5)
- PDIA6 (protein disulfide isomerase family A member 6)
- PEMT (phosphatidylethanolamine N-methyltransferase)
- PHPT1 (phosphohistidine phosphatase 1)
- PLA2G15 (phospholipase A2 group XV)
- PLOD1 (procollagen-lysine,2-oxoglutarate 5-dioxygenase 1)
- PLOD3 (procollagen-lysine,2-oxoglutarate 5-dioxygenase 3)
- PNPLA3 (patatin like domain 3, 1-acylglycerol-3-phosphate O-acyltransferase)
- POFUT1 (protein O-fucosyltransferase 1)
- POLR2L (RNA polymerase II, I and III subunit L)
- PPIC (peptidylprolyl isomerase C)
- PRDX4 (peroxiredoxin 4)
- PSMB5 (proteasome 20S subunit beta 5)
- RAB13 (RAB13, member RAS oncogene family)
- RER1 (retention in endoplasmic reticulum sorting receptor 1)
- RHOC (ras homolog family member C)
- RNF181 (ring finger protein 181)
- ROMO1 (reactive oxygen species modulator 1)
- RPN1 (ribophorin I)
- RPN2 (ribophorin II)
- SEC13 (SEC13 homolog, nuclear pore and COPII component)
- SEC61A1 (SEC61 translocon subunit alpha 1)
- SERPINH1 (serpin family H member 1)
- SHBG (sex hormone binding globulin)
- SHC1 (SHC adaptor protein 1)
- SIL1 (SIL1 nucleotide exchange factor)
- SLC25A1 (solute carrier family 25 member 1)
- SLC35B1 (solute carrier family 35 member B1)
- SLC35B2 (solute carrier family 35 member B2)
- SLC39A1 (solute carrier family 39 member 1)
- SPR (sepiapterin reductase)
- STT3A (STT3 oligosaccharyltransferase complex catalytic subunit A)
- SUMF2 (sulfatase modifying factor 2)
- SURF4 (surfeit 4)
- SWI5 (SWI5 homologous recombination repair protein)
- SYDE1 (synapse defective Rho GTPase activating protein 1)
- TBL2 (transducin beta like 2)
- TM9SF1 (transmembrane 9 superfamily member 1)
- TMED9 (transmembrane p24 trafficking protein 9)
- TMEM147 (transmembrane protein 147)
- TMEM14C (transmembrane protein 14C)
- TNFRSF12A (TNF receptor superfamily member 12A)
- TRAM2 (translocation associated membrane protein 2)
- TSPAN4 (tetraspanin 4)
- VAT1 (vesicle amine transport 1)
- VKORC1 (vitamin K epoxide reductase complex subunit 1)
- YIF1A (Yip1 interacting factor homolog A, membrane trafficking protein)
- YIPF2 (Yip1 domain family member 2)

Set: Hereditary combined deficiency of vitamin K-dependent clotting factors ORPHA:98434
